Structure: TL
Species: Caenorhabditis elegans
Database: Alliance of Genome Resources curated wild-type expression
Description: Tail seam hypodermal cell, postembryonic blast cell, functions as phasmid socket in L1
Identifier: WBbt:0004946
Parent terms: is a seam cell; is a tail precursor cell

Genes expressed here (17):
- cdh-3 (Cadherin-3): (Nematoda Life Stage, in situ reporter) PMID:9012534
- ceh-16 (Homeobox protein engrailed-like ceh-16): (Nematoda Life Stage, in situ reporter) PMID:15659483
- ceh-20 (Homeobox protein ceh-20): (Nematoda Life Stage, in situ reporter) PMID:16824957
- cye-1 (G1/S-specific cyclin-E): (Nematoda Life Stage, immunohistochemistry) PMID:12606285
- dpy-22 (Mediator of RNA polymerase II transcription subunit 12): (Nematoda Life Stage, in situ reporter) PMID:15790964
- egl-18 (Putative transcription factor egl-18): (Nematoda Life Stage, in situ reporter) PMID:23633508
- let-19 (Mediator of RNA polymerase II transcription subunit 13): (Nematoda Life Stage, in situ reporter) PMID:15790964
- lin-14 (Protein lin-14): (Nematoda Life Stage, immunohistochemistry) PMID:2922060; (Nematoda Life Stage, immunohistochemistry) PMID:1916265
- lin-17 (Frizzled-4): (Nematoda Life Stage, in situ reporter) PMID:16631156
- nhr-168 (Nuclear Hormone Receptor family): (Nematoda Life Stage, in situ reporter) PMID:11997343
- pak-1 (Serine/threonine-protein kinase pak-1): (Nematoda Life Stage, in situ reporter) PMID:9535804
- pax-3 (Paired box protein 3 homolog): (embryo Ce, in situ reporter) PMID:26953187
- peb-1 (FLYWCH-type zinc finger-containing protein peb-1): (Nematoda Life Stage, immunohistochemistry) PMID:15581870
- pop-1 (Protein pop-1): (Nematoda Life Stage, immunohistochemistry) PMID:11171341
- psa-3 (Transcriptional coregulator psa-3): (Nematoda Life Stage, in situ reporter) PMID:16824957
- tcl-2 (T-cell defective protein 2): (Nematoda Life Stage, in situ reporter) PMID:12679102
- tlp-1 (Zinc finger protein tlp-1): (Nematoda Life Stage, in situ reporter) PMID:11880358
